Organism: Homo sapiens
Source: MSigDB 2026.2.Hs, GO biological process

Members (8):
ACADSB, ACAT1, BCAT1, BCAT2, BCKDHB, BCKDK, DBT, HSD17B10

Set: GOBP_L_ISOLEUCINE_CATABOLIC_PROCESS
L-isoleucine catabolic process
Exact source: GO:0006550
